Organism: Danio rerio
Source: Gene Ontology annotations
Aspect: molecular function
Evidence codes: IBA biological aspect of ancestor; IDA direct assay; IEA electronic annotation; IMP mutant phenotype; ISS sequence or structural similarity; TAS traceable author statement

Genes annotated directly (6):
- apela: enables, TAS PMID:31223282
- apln (apelin): enables, TAS PMID:31223282
- efna5b (ephrin A5b): enables, ISS
- egfl6 (EGF like domain multiple 6): enables, IMP PMID:27780917; TAS PMID:27780917
- jag1a: enables, TAS PMID:25416946
- pth2 (parathyroid hormone 2): enables, IDA PMID:15297442

Genes annotated directly: enables, IBA (24):
hhla2a.1, si:dkey-192g7.3, hhla2b.1, tafa4a, rln3b, mmrn2a, izumo1, emilin1a, si:dkey-15j16.3, nbl1, kazald3, nts, si:dkeyp-77h1.4, cd276, tafa5a, c1qtnf9, vtcn1, igldcp, hhla2b.2, tafa3a, odam, grem1b, tafa3b, c1qtnf2

Genes annotated directly: enables, IEA (7):
btc nrg3a sst1.1 sst1.2 sst5 sst6.1 sst6.2

Further genes annotated to more specific terms (211):
adm2b, adma, admb, admp, agrp, alkal1, alkal2b, angptl8, artna, bmp10l, bmp7b, bmp8a, c1qtnf12, calca, cart1, cart3, ccka, ccl19a.2, ccl19b, ccl20a.4, ccl20l, ccl25a, ccl25b, ccl27a, ccl32b.3,
ccl33.2, ccl33.3, ccl34b.1, ccl34b.4, ccl34b.8, ccl36.1, ccl38.1, ccl38a.3, ccl38a.4, ccl38a.5, ccl39.2, ccl39.6, cd40lg, clcf1, cntf, csf3a, cxcl-c13b, cxcl11.1, cxcl11.3, cxcl11.4, cxcl11.6, cxcl11.7, cxcl11.8, cxcl13, cxcl18a.1,
cxcl8a, cxcl8b.1, cxl34c, dhh, edn2, epgn, epoa, epob, fam3c, fgf11b, fgf12a, fgf12b, fgf13a, fgf13b, fgf16, fgf17, fgf19, fgf1a, fgf3, fgf8a, fgf8b, fshb, gal, gall, gcga,
gcgb, gdf10a, gdf10b, gdf15, gdf2, gdf3, gdf5, gdf6a, gdf6b, gdf7, gdnfa, gdnfb, gnrh3, gphb5, grp, hamp, ifng1r, ifnu, igf1, igf3, il10, il11a, il11b, il16, il17a/f1,
il17a/f2, il17c, il17d, il1b, il20, inha, ins, insb, insl5b, lepa, lepb, lhb, metrn, metrnla, metrnlb, mstnb, muc5.2, nampt1, nampt2, ndp, ngfa, ngfb, nmba, nppa, nppb,
nppc, npy, nrg1, nrtn, ntf3, ntf4, osgin2, oxt, pdgfaa, pdgfba, pdgfbb, pdgfc, pdgfd, penka, pgfa, pgfb, pnoca, pomcb, prlh2, pth4, pyya, pyyb, rabep1, rabep2, sema3aa,
sema3ab, sema3b, sema3c, sema3d, sema3e, sema4aa, sema4ab, sema4d, sema4e, sema4f, sema4gb, sema5a, sema5ba, sema6cb, sema6d, sema7a, si:ch1073-184j22.1, si:ch211-113g11.6, si:ch211-158d24.4, si:ch211-191i18.4, si:ch211-202p1.5, si:ch73-226l13.2, si:dkey-175g6.2, si:dkey-49n23.1, si:dkey-92i15.4,
smtlb, spaw, spx, stc2b, tgfa, tgfb1b, tgfb3, tgfb5, thpo, tnfb, tnfsf11, tnfsf13, tnfsf14b, trh, ttr, ucn1, vegfaa, vegfab, vegfba, vgf, vip, vipb, wnt1, wnt10a, wnt10b,
wnt11f2, wnt16, wnt2, wnt4, wnt5b, wnt6a, wnt6b, wnt7ab, wnt7ba, wnt8a, zmp:0000001127

GO term: receptor ligand activity
The activity of a gene product that interacts with a receptor to effect a change in the activity of the receptor. Ligands may be produced by the same cell that expresses the receptor. Ligands may also be expressed at the plasma membrane of an adjacent cell (e.g. Notch ligands) or be secreted and diffuse extracellularly from their point of origin to the receiving cell (e.g. interleukins).
Identifier: GO:0048018
Synonyms: signaling receptor ligand activity
Parent terms: is a signaling receptor activator activity
Child terms with annotated genes: opioid peptide activity (2); cytokine activity (91); hormone activity (68); growth factor activity (61); morphogen activity (1); chemoattractant activity (11); chemorepellent activity (20); neuropeptide activity (20)
